Kinase: MYLK (myosin light chain kinase)
Species: Homo sapiens
Database: KEA3, STRING library
Content: functional partners from STRING

Associated proteins (1296):
A1BG-AS1, ABL1, ABL2, ACAD11, ACAT1, ACE, ACHE, ACKR1, ACSL1, ACTA1, ACTA2, ACTB, ACTC1, ACTG1, ACTG2, ACTL6A, ACTL6B, ACTN1, ACTN2, ACTN3, ACTN4, ACTR10, ACTR1A, ACTR1B, ACTR2,
ACTR3, ACTR3B, ACTR3C, ACTR5, ADAM12, ADAM17, ADAM33, ADCY3, ADCY5, ADCY6, ADCY8, ADGRF3, ADORA2A, ADORA3, ADRA1A, ADRA1B, ADRA1D, ADRA2A, ADRA2B, ADRA2C, ADRB1, ADRB2, ADRB3, AFDN, AGBL4,
AGT, AGTR1, AHNAK, AIF1, AIF1L, AKAP12, AKAP13, AKT1, ALB, ALDH7A1, ALK, ALPK1, AMPH, ANG, ANGPT1, ANGPT2, ANGPTL2, ANGPTL3, ANK1, ANK2, ANK3, ANKRD1, ANKRD45, ANLN, ANTXR1,
ANXA10, ANXA5, AP2B1, APLNR, APLP2, APOBEC2, APOE, APP, AQP1, AQP2, AQP4, AQP5, AR, ARF1, ARF3, ARF6, ARHGAP1, ARHGAP31, ARHGAP35, ARHGAP5, ARHGDIA, ARHGEF1, ARHGEF11, ARHGEF12, ARHGEF18,
ARHGEF2, ARHGEF25, ARHGEF28, ARHGEF3, ARHGEF40, ARHGEF7, ARL4C, ARPC1A, ARPC1B, ARPC5, ARRB1, ASAP1, ASRGL1, ATM, ATMIN, ATP11A, ATP13A1, ATP2A2, ATP2A3, ATR, ATRIP, AURKB, AVP, BAIAP2, BAX,
BCAR1, BCHE, BCL2L1, BCL2L11, BDNF, BGN, BMI1, BMP4, BRAP, BRCA1, BRINP3, BSN, BTBD18, BUB1B-PAK6, C3, CA2, CAB39, CABP1, CABP2, CABP4, CABP5, CABP7, CACNA1C, CACNA1D, CACNA1G,
CACNA1H, CACNA1S, CALB1, CALB2, CALD1, CALM1, CALM2, CALM3, CALML3, CALML4, CALML5, CALML6, CALN1, CALR, CAMK1, CAMK1D, CAMK2B, CAMK2D, CAMK2G, CAMK4, CAMKK2, CAPN1, CAPN11, CAPN15, CAPN2,
CAPN3, CAPN5, CAPN6, CAPN8, CAPN9, CAPZB, CASP1, CASP10, CASP3, CASP7, CASP9, CASQ2, CASR, CAST, CAT, CAV1, CAV2, CAV3, CAVIN1, CBX6, CBX8, CCDC14, CCDC97, CCIN, CCL2,
CCL5, CCM2, CCN1, CCN2, CCNA1, CCNA2, CCND1, CD22, CD300A, CD34, CD44, CD63, CD74, CDC25A, CDC42, CDC42BPA, CDC45, CDC5L, CDH1, CDH17, CDH2, CDH5, CDH6, CDKN1A, CDKN1B,
CDKN2A, CDT1, CEBPD, CETN1, CETN2, CETN3, CFL1, CFL2, CFP, CFTR, CGN, CHEK1, CHEK2, CHODL, CHP1, CHP2, CHRM1, CHRM2, CHRM4, CHRM5, CHST12, CIB1, CIB2, CIB3, CIB4,
CILK1, CISH, CIT, CKM, CLDN1, CLDN12, CLDN15, CLDN2, CLDN3, CLDN4, CLDN5, CLDN6, CLDN7, CLDN8, CLIC4, CLMP, CLXN, CMPK2, CMTM6, CMYA5, CNN1, CNN2, CNN3, COL11A1, COL11A2,
COL12A1, COL14A1, COL1A1, COL1A2, COL3A1, COL4A1, COL4A2, COL4A6, COL5A1, COL5A2, COL6A1, COL6A3, COMMD9, CORO2B, COX6B1, COX7A1, CPXM2, CREB1, CRIP1, CRIP2, CRIP3, CRK, CROCC, CRP, CRYAB,
CSK, CSN3, CSRP1, CSRP2, CSRP3, CTBP1, CTBP2, CTDP1, CTNNB1, CTNND1, CTTN, CXCL12, CXCL8, CXCR4, CYBB, CYCS, CYSLTR2, DAG1, DAP, DAPK1, DAPK3, DCBLD2, DCN, DCXR, DDAH1,
DECR1, DEF8, DGKK, DIAPH1, DIAPH3, DLG4, DMD, DMPK, DNM2, DOCK1, DPT, DRC8, DRP2, DSP, DST, DSTN, DSTYK, DUOX1, DUOX2, DUSP15, DUSP22, DUSP26, DUSP4, DYNLT1, DYNLT3,
DYSF, DYTN, E2F2, ECT2, EDN1, EDNRA, EDNRB, EEA1, EEF1A1, EEF1A2, EEF2, EFCAB11, EFCAB13, EFCAB3, EFCAB6, EFCAB7, EFCAB9, EFEMP2, EFNA5, EFNB3, EFS, EGF, EGFLAM, EGFR, EGR1,
EHBP1, EHBP1L1, EHD2, EHD3, EIF4EBP1, ELN, ENC1, ENKUR, EPHA1, EPHA10, EPN1, EPN2, EPO, EPPK1, EPRS1, ERC1, ERMAP, ESAM, ESR1, EXOC2, EZR, F10, F11R, F2, F2R,
F2RL1, FAAP24, FANCD2, FANCM, FAT4, FBLIM1, FBLN5, FBN1, FBN2, FBXL4, FER1L6, FGA, FGF2, FGF7, FGG, FHOD1, FKBP14, FKBP1A, FLII, FLNA, FLNB, FLNC, FLOT1, FMN1, FMN2,
FMNL2, FMOD, FN1, FNDC4, FOS, FRZB, FSCN1, FSTL1, FYN, GADD45A, GAN, GAP43, GAPDH, GATA1, GATA4, GATA6, GATB, GCG, GGT5, GIT1, GIT2, GJA1, GJA4, GJA5, GJB1,
GJC1, GLI2, GLI3, GNA11, GNAL, GNAQ, GNG11, GOLGA3, GOPC, GP6, GPD2, GRB2, GRIA1, GRIA2, GRIN1, GRK1, GSN, GSPT1, GSPT2, GSR, GTPBP4, GUCA1A, GUCA1B, GUCA1C, GUCA2A,
GUCY2C, GUCY2D, GUCY2F, GUF1, GUK1, GZMB, H1-0, H2AX, HACD2, HAMP, HBS1L, HCLS1, HGF, HIBCH, HINT1, HMCN1, HMCN2, HOXB4, HOXC4, HPCA, HPCAL1, HPCAL4, HPGDS, HRAS, HSP90AA1,
HSPA1A, HSPA1B, HSPA1L, HSPA2, HSPA4, HSPA8, HSPB1, HSPB2, HSPB3, HSPB6, HSPG2, HTR7, HTT, HUS1, ICAM1, IFNG, IFT43, IGF1, IGF1R, IGFBP5, IGLL1, IGSF3, IGSF5, IKBKB, IKBKG,
IKZF2, IL10, IL13, IL17A, IL18, IL1B, IL4, IL6, ILK, INS, IP6K3, IQGAP1, IRAG1, IRF8, IRS1, ISLR, ITCH, ITGA1, ITGA11, ITGA2, ITGA2B, ITGA3, ITGA8, ITGAV, ITGB1,
ITGB2, ITGB3, ITGB5, ITPKB, ITPKC, ITPR1, ITPR2, ITPR3, IVNS1ABP, JAG2, JAK2, JAM3, JPH1, JPH2, JPH3, JUN, KALRN, KAT5, KAT6A, KBTBD12, KBTBD2, KBTBD3, KBTBD4, KBTBD8, KCNIP1,
KCNIP2, KCNIP3, KCNIP4, KCNJ2, KCNMA1, KCNMB1, KCTD11, KDR, KEAP1, KIF14, KIF23, KLHL1, KLHL10, KLHL12, KLHL13, KLHL14, KLHL15, KLHL17, KLHL18, KLHL2, KLHL20, KLHL21, KLHL22, KLHL23, KLHL24,
KLHL25, KLHL26, KLHL27, KLHL28, KLHL29, KLHL3, KLHL30, KLHL31, KLHL34, KLHL35, KLHL36, KLHL38, KLHL4, KLHL40, KLHL41, KLHL5, KLHL6, KLHL7, KLHL8, KLHL9, KLKB1, KNG1, KRAS, KRIT1, LAG3,
LAMA1, LAMA2, LAMB1, LAMB2, LAMP1, LARP6, LASP1, LCK, LCP1, LDB3, LDHA, LEAP2, LEP, LGALS4, LIMA1, LIMD2, LIMK1, LIMK2, LMNA, LMNB1, LMNB2, LMO1, LMOD1, LMOD2, LOC102724560,
LOX, LPP, LRRC32, LYN, MACF1, MAD1L1, MAG, MAP1B, MAP2, MAP2K1, MAP2K7, MAPK1, MAPK3, MAPK8, MARCKS, MARVELD2, MARVELD3, MAT2A, MB, MBP, MCAM, MCF2, MCL1, MCM4, MDC1,
MDM2, MEF2C, MFAP4, MFAP5, MGAM, MICAL1, MICAL2, MICAL3, MIEF1, MLC1, MLH1, MLIP, MLST8, MMP1, MMP14, MMP2, MMP3, MMP7, MMP9, MPDZ, MPO, MPRIP, MRTFA, MRTFB, MS4A2,
MSGN1, MSH2, MSH6, MSN, MT-CO2, MT-CO3, MTOR, MUTYH, MYBPC1, MYBPC3, MYBPH, MYC, MYCN, MYD88, MYH1, MYH10, MYH11, MYH13, MYH14, MYH15, MYH2, MYH3, MYH4, MYH6, MYH7,
MYH7B, MYH8, MYH9, MYL1, MYL10, MYL11, MYL12A, MYL12B, MYL2, MYL3, MYL4, MYL5, MYL6, MYL6B, MYL7, MYL9, MYLK2, MYLK3, MYLK4, MYO10, MYO16, MYO18A, MYO18B, MYO19, MYO1A,
MYO1B, MYO1C, MYO1D, MYO1E, MYO1G, MYO1H, MYO3A, MYO3B, MYO5A, MYO5B, MYO5C, MYO6, MYO7A, MYO7B, MYO9A, MYO9B, MYOCD, MYOD1, MYOF, MYOM2, MYOT, MYOZ2, MYOZ3, NAA10, NADK,
NAP1L1, NAP1L4, NBN, NCALD, NCK1, NCS1, NEB, NEBL, NECTIN1, NES, NEXN, NF2, NFE2L2, NFKB2, NFKBIA, NGEF, NGF, NHEJ1, NHERF1, NKX2-5, NNMT, NOD2, NOL3, NOS1, NOS3,
NOTCH1, NOX4, NPAT, NPPA, NPR1, NPR2, NPS, NPY, NR3C2, NRAP, NTN1, NUAK1, NUB1, NUP88, NWD1, NWD2, OBSCN, OCLN, OCM, OCM2, OR1G1, OR3A2, ORAI1, OSTF1, OTOF,
OXT, OXTR, P2RX1, P2RX7, P2RY1, P2RY2, PABPN1, PAK1, PAK2, PAK3, PAK4, PAK5, PALLD, PAM, PAN3, PARD3, PARP4, PARVA, PARVB, PATJ, PBK, PCOLCE2, PDE4A, PDE4D, PDE5A,
PDGFRB, PDLIM3, PDRG1, PEAR1, PECAM1, PERM1, PFN1, PFN4, PHKA2, PI3, PI4K2B, PIH1D1, PIK3R1, PKD2, PKDREJ, PLA2G12A, PLA2G1B, PLA2G4A, PLAU, PLAUR, PLCB1, PLCB3, PLCB4, PLCD1, PLCD4,
PLCE1, PLCH1, PLCH2, PLCL1, PLCL2, PLCZ1, PLD1, PLD2, PLEC, PLEK, PLEKHG5, PLG, PLN, PLPP3, PLS3, PML, PNPO, POLI, POSTN, POTEE, POTEF, POTEI, POTEJ, PPARA, PPARG,
PPEF1, PPEF2, PPM1F, PPM1G, PPP1CB, PPP1CC, PPP1R12A, PPP1R12B, PPP1R12C, PPP1R14A, PPP1R16A, PPP1R16B, PPP2CA, PPP3CA, PPP3CC, PPP3R1, PPP3R2, PPP6C, PRCP, PRDM10, PREP, PRKACA, PRKACB, PRKACG, PRKAG3,
PRKCA, PRKCE, PRKCZ, PRKD1, PRKDC, PRKG1, PRKG2, PRM2, PSMD5, PTBP2, PTEN, PTGIR, PTGIS, PTGS2, PTK2, PTK2B, PTK7, PTPA, PTPN1, PTPN11, PTPRA, PTPRB, PTPRC, PTPRM, PTPRQ,
PVALB, PXN, RAB11A, RAB14, RAB1A, RAB1B, RAB41, RAB4A, RAB4B, RAB5A, RAB6A, RAB6B, RAB6C, RAB7A, RABGEF1, RAC1, RAC2, RAC3, RACGAP1, RAD17, RAD9A, RAF1, RAP1A, RAP1B, RAP2A,
RAP2B, RAP2C, RAPGEF1, RAPGEF3, RAPGEF4, RASD1, RB1, RBBP8, RBCK1, RBM24, RCVRN, RDH11, RDX, REN, RFC2, RFC4, RGCC, RGS2, RHBDL3, RHEB, RHO, RHOA, RHOB, RHOBTB1, RHOBTB2,
RHOBTB3, RHOC, RHOD, RHOF, RHOG, RHOH, RHOJ, RHOQ, RHOU, RHOV, RICTOR, RIMS1, RIMS2, RIPK2, RND1, RND2, RND3, RNPEP, ROCK1, ROCK2, RPAP3, RPLP0, RPS6, RPTOR, RRAD,
RRAS, RSPH3, RTKN, RUVBL1, RUVBL2, RWDD1, RYR1, RYR2, RYR3, S100A4, S100A8, S1PR1, S1PR2, S1PR3, SACS, SAG, SAMHD1, SBNO1, SCGB1D4, SCGN, SCIN, SCN4A, SCN5A, SDCBP2, SDF4,
SELE, SELL, SELP, SELPLG, SEMA3A, SEMA3D, SEMA5A, SEPTIN2, SERPINA4, SERPINB5, SERPINE1, SETD1B, SFTPB, SH3KBP1, SH3PXD2A, SHC1, SIGLEC1, SIRT4, SKP1, SLC11A1, SLC11A2, SLC12A2, SLC12A8, SLC17A7, SLC24A1,
SLC25A16, SLC2A10, SLC2A4, SLC32A1, SLC4A4, SLC5A1, SLC8A1, SLC9A1, SLC9A2, SLC9A3, SLIT2, SLIT3, SLMAP, SMAD2, SMAD3, SMAD4, SMARCA4, SMC6, SMG1, SMG5, SMG6, SMG7, SMG8, SMG9, SMPX,
SMTN, SMTNL1, SMTNL2, SMURF1, SMYD1, SNAI1, SNAI2, SNAP25, SNRPB, SNRPF, SOD1, SOD3, SORBS1, SORBS2, SORBS3, SOS1, SPAG9, SPARC, SPATA21, SPECC1, SPECC1L, SPEG, SPIN4, SPINT1, SPOCK3,
SPON1, SPP1, SPPL2A, SPTBN1, SRC, SRF, SRL, SRPRA, SSH1, STARD13, STAT3, STAU1, STIM1, STIM2, STK17A, STK33, STMN1, STRA6, STXBP1, STYXL2, SUSD2, SVEP1, SVIL, SYK, SYN1,
SYNE1, SYNE2, SYNM, SYNPO2, SYNPO2L, SYT11, TAC1, TACSTD2, TAGLN, TANC1, TANC2, TAOK3, TBXA2R, TCAP, TCF21, TELO2, TERF2, TESC, TFRC, TGFB1, TGFB1I1, TGFB2, TGFB3, TGFBR1, TGFBR2,
TGM2, THBS1, THBS2, TIAM1, TIMP1, TIMP3, TJP1, TJP2, TJP3, TLN1, TLR1, TLR10, TLR2, TLR3, TLR4, TLR5, TLR6, TLR7, TLR8, TLR9, TMC3, TMEM47, TMOD3, TMOD4, TMSB15A,
TNF, TNFRSF14, TNFRSF1A, TNFRSF1B, TNFSF4, TNNC1, TNNC2, TNNI1, TNNI3, TNNT1, TNNT2, TNNT3, TNS1, TP53, TP53BP1, TPI1, TPM1, TPM2, TPM3, TPM4, TRDN, TRH, TRIM23, TRIM71, TRIO,
TRPC1, TRPC3, TRPC4, TRPC5, TRPC6, TRPM4, TRPM6, TRPM7, TRPV1, TRPV2, TRPV4, TRRAP, TSC2, TSC22D1, TTI1, TTI2, TTN, TUBA1B, TUBB, TUBB4B, TXN, TXN2, TYK2, UBL7, UNC13B,
UNC13D, UNC45A, UNC45B, UPF1, UPF2, UPF3A, UPF3B, USF2, USP32, UTRN, UXT, VAMP7, VASP, VAV1, VAV2, VCAM1, VCL, VDAC1, VEGFA, VIP, VPREB1, VPS37A, VSNL1, VTN, VWA7,
VWF, WARS1, WAS, WASF2, WASL, WDTC1, WNT3A, WNT5A, XIAP, XRCC4, XRCC5, XRCC6, YARS1, YES1, YWHAE, YWHAG, ZAP70, ZEB1, ZNF428, ZNF609, ZYX
